GO term: regulation of myeloid cell differentiation
Species: Canis lupus familiaris
Database: Gene Ontology annotations
Description: Any process that modulates the frequency, rate or extent of myeloid cell differentiation.
Identifier: GO:0045637
Parent terms: is a regulation of hemopoiesis
Regulates: regulates myeloid cell differentiation
Child terms with annotated genes: regulation of myeloid leukocyte differentiation (55); negative regulation of myeloid cell differentiation (37); positive regulation of myeloid cell differentiation (51); regulation of erythrocyte differentiation (26); regulation of megakaryocyte differentiation (9); regulation of platelet formation (1)
Aspect: biological process
Evidence codes: IBA biological aspect of ancestor; IEA electronic annotation

Genes annotated directly (3):
- MAFB (MAF bZIP transcription factor B): involved in, IBA; IEA
- RBM15 (RNA binding motif protein 15): involved in, IEA
- ZFPM1 (zinc finger protein, FOG family member 1): involved in, IEA

Further genes annotated to more specific terms (90):
- GLUL (glutamate-ammonia ligase)
- RUNX1 (RUNX family transcription factor 1)
- CCR1 (chemokine (C-C motif) receptor 1)
- TNF (tumor necrosis factor)
- PITHD1 (PITH domain containing 1)
- TMEM178A (transmembrane protein 178A)
- NOTCH2 (notch receptor 2)
- GATA1 (GATA binding protein 1)
- PPARGC1B (PPARG coactivator 1 beta)
- QKI (QKI, KH domain containing RNA binding)
- P4HTM (prolyl 4-hydroxylase, transmembrane)
- CCL3 (chemokine (C-C motif) ligand 3)
- CDK6 (cyclin dependent kinase 6)
- KAT7 (lysine acetyltransferase 7)
- TCTA (T cell leukemia translocation altered)
- HSPA9 (heat shock protein family A (Hsp70) member 9)
- UBASH3B (ubiquitin associated and SH3 domain containing B)
- EVI2B (ecotropic viral integration site 2B)
- PAF1 (PAF1 homolog, Paf1/RNA polymerase II complex component)
- CEBPB (CCAAT enhancer binding protein beta)
- LEO1 (LEO1 homolog, Paf1/RNA polymerase II complex component)
- ABCB10 (ATP binding cassette subfamily B member 10)
- PLA2G3 (phospholipase A2 group III)
- MEIS2 (Meis homeobox 2)
- ISG15 (ISG15 ubiquitin like modifier)
- CORO1C (coronin 1C)
- CD4 (CD4 molecule)
- GPR55 (G protein-coupled receptor 55)
- HOXA7 (homeobox A7)
- MTOR (mechanistic target of rapamycin kinase)
- TFE3 (transcription factor binding to IGHM enhancer 3)
- KDM1A (lysine demethylase 1A)
- EEIG1 (estrogen-induced osteoclastogenesis regulator 1)
- ACVR1B (activin A receptor type 1B)
- TGFB1 (transforming growth factor beta 1)
- FES (FES proto-oncogene, tyrosine kinase)
- LDB1 (LIM domain binding 1)
- SPI1 (Spi-1 proto-oncogene)
- INHBA (inhibin subunit beta A)
- HOXA5 (homeobox A5)
- LEF1 (lymphoid enhancer binding factor 1)
- PRMT1 (protein arginine methyltransferase 1)
- IL34 (interleukin 34)
- IL23A (interleukin 23 subunit alpha)
- PRKDC (protein kinase, DNA-activated, catalytic subunit)
- ZFP36 (ZFP36 ring finger protein)
- TNFRSF11A (TNF receptor superfamily member 11a)
- MED1 (mediator complex subunit 1)
- MIMS2 (mitochondrial inner membrane scaffold 2)
- DCSTAMP (dendrocyte expressed seven transmembrane protein)
- KLF13 (KLF transcription factor 13)
- RCOR1 (REST corepressor 1)
- POU4F2 (POU class 4 homeobox 2)
- FBXW7 (F-box and WD repeat domain containing 7)
- IFNG (interferon gamma)
- CSF1 (colony stimulating factor 1)
- ZBTB16 (zinc finger and BTB domain containing 16)
- HOXB8 (homeobox B8)
- STAT3 (signal transducer and activator of transcription 3)
- CTR9 (CTR9 homolog, Paf1/RNA polymerase II complex component)
- HMGB2 (high mobility group box 2)
- IL12B (interleukin 12B)
- RIPK1 (receptor interacting serine/threonine kinase 1)
- ZFP36L1 (ZFP36 ring finger protein like 1)
- FADD (Fas associated via death domain)
- HCLS1 (hematopoietic cell-specific Lyn substrate 1)
- HOXA9 (homeobox A9)
- RHEX (regulator of hemoglobinization and erythroid cell expansion)
- TNFAIP6 (TNF alpha induced protein 6)
- FSTL3 (follistatin like 3)
- CSF3 (colony stimulating factor 3)
- CNOT4 (CCR4-NOT transcription complex subunit 4)
- TNFSF11 (TNF superfamily member 11)
- THPO (thrombopoietin)
- RARA (retinoic acid receptor alpha)
- TMEM64 (transmembrane protein 64)
- MTURN (maturin, neural progenitor differentiation regulator homolog)
- FBN1 (fibrillin 1)
- INPP5D (inositol polyphosphate-5-phosphatase D)
- C1QC (complement C1q C chain)
- POU4F1 (POU class 4 homeobox 1)
- IL4 (interleukin 4)
- DLK1 (delta like non-canonical Notch ligand 1)
- MYC (MYC proto-oncogene, bHLH transcription factor)
- LRRC17 (leucine rich repeat containing 17)
- GPR137B (G protein-coupled receptor 137B)
- MEIS1 (Meis homeobox 1)
- GPR137 (G protein-coupled receptor 137)
- OCSTAMP (osteoclast stimulatory transmembrane protein)
- PTK2B (protein tyrosine kinase 2 beta)
